LMX1A (LIM homeobox transcription factor 1 alpha)
Homo sapiens, ChEA3 tissue library, brain

Content: genes co-expressed with the factor in samples of this tissue

Co-expressed genes (300):
TPBG, MEST, WLS, PITX2, COLEC12, LMX1B, GOLGA6A, CIMIP1, GOLGA6D, FOXJ1, WNT2B, SPAG6, EGFL6, RSPO3, COL4A5, CDC20B, CFAP126, SULF1, ANKRD66, CAPSL, OTX2, RDH10, TPH1, FERD3L, CCNO,
MAPK15, CBLN1, CGA, MSX1, DRC1, COL4A6, SDC2, SLC18A1, TEKT1, TRPM3, CLDN1, PEG10, CIMAP1B, GABRR1, CIMAP3, GSTA3, TUSC3, ARMC3, BAMBI, COL2A1, PRR29, GZMA, CFAP77, ZIC5, MCIDAS,
CROCC2, LRRC46, FOXA1, RSPH1, GDF7, DYNLT5, DNAI2, SLC7A8, CTD-2587H24.4, GALNT12, ZMYND10, GLYATL3, DLK1, LRATD2, DNAAF3, MS4A6A, TNNT1, FOLR1, FAM216B, AXIN2, EPHA7, PTPRO, SNTB1, CFAP52, SERTM2,
SPAG17, SLC13A4, SULF2, CFAP47, COL18A1, FGF23, CTBS, ZFHX4, GAS2L2, GMNC, NTF4, RSPO1, CD164L2, SAMD5, SLITRK6, RPS14, SPTSSA, ODAD1, FTLP2, CFAP45, BMP4, CFAP43, CLIC6, TMEM47, RCN2,
RP4-612B18.3, ZNF521, RBM47, LRRC77P, AGR3, SAXO4, ZNF185, LRRN2, ERLIN2, WDR38, PAM, TFF3, RP11-569D9.5, MORN5, SPATA18, RPL15, WNT1, KLHDC8B, MAP3K19, GAS1, ZIC2, MMRN1, LRRC71, FAM81B, CFAP65,
SLC7A6, TMEM200A, MAF, C11orf52, ZIC1, VWA3A, EIF3E, CFAP99, LMNA, RGS9BP, CNTNAP2, LPAR4, SPAG8, DDC, SLC44A2, RSPH4A, PCSK1, CIMIP2B, POMC, MFAP2, PDE3A, RPE65, CFAP157, WNT10B, RP11-4M23.7,
C3orf80, TEKT4, CREB3L2, SPARC, PLTP, BMP7, SMARCA1, OTOL1, TPT1, CETN2, GSTP1, RPL31P35, FREM1, DPY19L1, SLC39A8, TMEM64, AMY1C, FRAS1, PCDHGB4, HEPH, BTBD9, MAGED2, RPL17P11, BAIAP3, ATP11C,
XPO1, DNAAF1, FTLP8, AC009961.2, TMEM231, PARM1, SLC19A1, CHGA, EEF1A1, PBXIP1, OTOP3, FSTL1, RBM24, DYNLRB2, CNNM2, RPS3A, ID1, SINHCAFP3, CADM1, AC024592.12, LRRC69, WNT9A, CLXN, APCDD1, RPL7P13,
SLC4A5, ROPN1L, PGRMC1, C7orf57, MAGED1, C6, PRTG, MLF1, DMRTA2, CCDC40, CCKAR, ATP6V1C2, RPS10P14, PLXDC2, FGFR2, CYP1B1, DKK2, EGLN3, RPS11, DRC9, SLC17A8, RPL7P54, XBP1, CIRBP, MATN2,
TTC28, FAM157A, EFNB3, ARMCX2, CEMIP2, COL9A1, RP11-389O22.5, TSPAN6, RPL7, POR, CKAP4, CCDC146, RPL34, GULP1, BMP2, NOTCH2, SPINT2, CITED2, PARD6B, NR6A1, AKAP14, BCL9P1, ECEL1, CFAP144, CTD-2186M15.1,
LGMN, ORAI3, STOML3, TMEM65, ISM2, LRRC23, CFAP70, DNALI1, CACNA1H, ENO4, C5orf15, CFAP57, RGL2, TNNI3, C1QTNF8, EXOC5, RPL5P8, CFAP90, EEF1GP4, DNAH12, KCNJ15, CCNG1, FZD1, BMP5, SAR1A,
STX3, PTP4A1, ST6GALNAC3, CFAP100, GP2, TMEM132C, OTX1, DNAI3, ADAMTS15, RSPO2, CTC-394G3.1, CCDC78, GDPGP1, RALGPS2, OSTC, KCNJ16, TOM1L1, NOC2L, MID1, MMP10, CDON, VWA5A, TNPO1, LMAN1, RPL31P59
